Phenotype: Cryptococcal meningitis
Species: Homo sapiens
Database: Human Phenotype Ontology gene annotations
Description: A type of fungal meningitis caused by an encapsulated yeast that belongs to the genus Cryptococcus. Cryptococcus neoformans and Cryptococcus gattii are responsible for the majority of cases of human cryptococcosis.
Identifier: HP:0032160
Parent terms: is a Fungal meningitis

Genes with this phenotype in their diseases (1):
- IL7 (interleukin 7): immunodeficiency 130 with HPV-related verrucosis (OMIM:618309, 2/3)
